nucleotidyltransferase activity (GO:0016779)
Caenorhabditis elegans, WormEnrichr library GO Molecular Function GeneRIF Predicted zscore

Set type: genes predicted for the term from their co-expression with genes already linked to it

Genes (200):
acly-2, acs-13, ani-1, apc-17, athp-1, B0511.12, bath-40, bltp-2, btf-1, C01F1.6, C06A1.4, C10G11.6, C14B1.7, C16A11.3, C27D9.1, C30G12.6, C32D5.10, C50F2.2, cbd-1, cdc-48.1, ced-3, cey-2, cgh-1, chs-1, citk-2,
clk-2, cpb-3, cpg-1, cul-3, cye-1, cyp-31A2, D1044.6, dgk-4, dgtr-1, dna-2, dock-11, dog-1, drp-1, duo-1, duo-3, ect-2, efa-6, egg-1, egg-2, egg-4, egg-6, elli-1, F25G6.9, F26F2.7, F26G1.1,
F31F6.1, F31F6.2, F31F6.3, F33E11.3, F41H10.3, F45F2.10, F54E12.2, F56C9.6, gfat-1, gfat-2, gla-3, gld-1, gld-4, glh-2, glp-1, gsox-1, H04D03.2, H05L14.2, hcp-1, hcp-4, herd-1, heri-1, him-1, him-6, hpo-40,
hrde-1, htp-3, icp-1, ifet-1, ima-2, imb-3, inpp-4B, ints-1, ints-2, K05C4.4, K09D9.12, K11H3.4, K11H3.8, K12D12.5, kca-1, kin-4, klp-19, let-711, lex-1, lin-36, lotr-1, M04F3.5, M106.2, M116.5, maph-1.2,
mask-1, mcm-2, mel-28, memi-1, memi-2, memi-3, met-2, mex-1, mip-2, mre-11, mrp-4, mrp-7, msh-6, mut-7, nefr-1, nemp-1, nmy-2, nos-1, nos-3, npp-10, npp-12, npp-14, npp-21, npp-3, npp-6,
npp-7, npp-9, ntl-2.2, par-3, par-4, parp-1, perm-1, pid-5, plk-3, pod-1, pold-1, pole-1, prg-1, psme-4, ptc-1, puf-10, puf-11, puf-3, puf-8, R10H10.7, R119.1, rad-54.L, rcor-1, rga-3, rme-2,
rmh-1, rnp-8, rod-1, rpn-2, rrf-3, rskn-1, rtel-1, scc-1, sep-1, slmp-1, smc-4, smc-6, spd-5, sqv-5, such-1, sumv-1, T07C4.3, T19B4.5, T23H2.3, T24D1.3, taf-6.2, tbcd-1, tim-1, uba-2, ubxn-3,
usp-4, wago-1, wago-4, wdr-5.3, wee-1.3, wrn-1, xnd-1, xpf-1, Y41D4B.4, Y48G1BL.5, Y48G1C.8, Y53C12A.11, Y53F4B.9, Y54G11A.1, Y56A3A.16, Y57A10A.1, Y57A10A.31, Y59A8B.21, Y65A5A.2, Y82E9BR.2, ythc-2, zim-3, ztf-20, zwl-1, zyg-9
